Gene set: Malignant Hypertension
Species: Homo sapiens
Database: Harmonizome dataset DisGeNET Gene-Disease Associations
Link: https://www.disgenet.org/browser/0/1/0/C0020540
Set type: disease
Association: gene-disease associations curated from genetic association studies
Measurement: genetic association by data aggregation from genome-wide association and other genetic association studies

Genes (22):
ATM, AGT, HLA-A, THBD, VPS51, IL11, ADM, ANGPT2, CYP1A1, CABIN1, ADAMTS13, IL2RA, ISG20, SLC33A1, REN, CHGA, AGTR1, ACE, CFH, CYP17A1, TXNRD3, MAT2B
